Organism: Homo sapiens
Source: Enrichr library lncHUB lncRNA Co-Expression
Set type: genes whose expression correlates most with the named gene across public RNA-seq samples
Resource: https://amp.pharm.mssm.edu/lnchub/

Genes (100):
ACAT1, ACO2, ACOT2, ACSS1, ARHGAP24, ATP1B1, ATP5F1A, ATP5MC3, ATP5PO, AUH, BDH2, BICDL1, BSND, CCDC28B, CDH16, CISD1, CLCN5, CLCNKA, CLCNKB, CLYBL, CNPPD1, COBLL1, COL4A4, COQ9, CRYBB3,
CRYZ, CYFIP2, CYS1, DDIT3, DEFB1, DLD, ELOVL7, EMX1, ESRRB, FAHD1, FXYD2, FXYD6-FXYD2, GLIS2, GOT1, GRAMD1C, HADHB, HIBADH, HOGA1, HOXD8, HSD11B2, IMPA2, KCNJ1, KL, KLK1, MIOX,
MMP24, MMP24OS, MPC1, NEU1, NME7, NNT, NOX4, OGDH, OGDHL, OTUD1, PAQR5, PDHA1, PDZK1, PPARGC1A, PPP2R3A, PREPL, PTGER3, PTH1R, PVALB, RAB17, RGS14, RRAGD, SDHA, SDHD, SGK2,
SLC13A1, SLC16A7, SLC22A2, SLC25A11, SLC25A30, SLC39A13, SLC3A1, SLC43A2, SLC6A12, SMIM5, SMTNL2, SNX29, SUCLG1, SUCNR1, TANGO2, TMEM139, TMEM143, TMEM52B, TMEM72, TRIM50, TSPAN33, UQCRC2, USP2, UXS1, WWC1

Set: LINC00113
